MAGMA Drugs and Diseases
Organism: Homo sapiens
Source: Enrichr
Each entry lists genes mapped to variants associated with a trait.

Refactory Angina: FGB, FGG, ITGA2B, ITGB3, FGA
Renal Toxicity: TGFB1, SMAD2, GSR, ENPP1, MYC, ALPG
Reverse Sedative: HRH2, HRH1, DRD2, ADRA2C, ADRA2B, ADRA1A, ADRA2A
Ringworm: AR, NR1I2, KRT12, CYP3A4, HSD17B10
Sciata: CYP2C9, GCG, POLI, PTGS1, PTGS2
Scleroderma: SMAD3, COL1A1, WT1, MMP2, EPRS1, TNF, PTP4A1, IL2
Sedative: CYP2D6, CYP1A2, HTR2A, DRD1, DRD2, HTR1A, ADRA1B, ADRA1A
Shingles: PNP, SLC15A1, IL10, RECQL, DNTT, ABL1
Sinusitis: KDM4A, CTDSP1, SUMO1, MPO, ACP1
Sjogrens Syndrome: CHRM3, CHRM4, CHRM1, CHRM2, CYP2D6
Spontaneous Preterm Birth: AR, NR1I2, NR1H4, PGR, ESR1, NR3C1, ESR2
Statis Dermatitis: KDM4A, POLB, POLK, AHR, POLH
Sunscreen Lotion: LIPE, ALDH1A1, HPGD, HTT, CYP1A2
Thrombocytopenia: PROC, CYP2C9, SERPINC1, PROS1, MPL, F2, F5
Tinea Corporis: TRPM2, NR1I2, NPY2R, TRPV5, NPY1R
Tinea Cruris: TRPM2, NR1I2, NPY2R, TRPV5, NPY1R
Tinea Versicolor: TRPM2, NR1I2, NPY2R, TRPV5, NPY1R
Tonsillitis: SLC15A1, SLC15A2, ABCC2, SLC22A6, NR1I2, ANPEP, SLC22A8
Ulcerative Colitis: PLA2G2E, CHUK, ALOX5, PTGS1, PTGS2
Urinary Frequency: CHRM3, CHRM4, CHRM1, CHRM2, CHRM5
Urinary Incontinence: CHRM3, CHRM4, CHRM1, CHRM2, CHRM5, CYP2D6
Urinary Retention: CHRM3, CHRM4, CHRM1, CHRM2, CHRM5
Urinary Tract Infections: SLC15A1, SLC15A2, ABCC2, SLC22A6, NR1I2, ANPEP, SLC22A8
Vitamin B6 Deficiency: NTRK1, PDXK, DDC, HP, TNF
Whipworm: GMNN, TUBB, CYP1A2, TUBA1A, TUBB4B
ATC Code A03B: CHRM3, CHRM4, CHRM1, CHRM2, CHRM5
ATC Code A10B: MGAM, AMY2A, SI, LPL, MGA, GAA, SLC2A4
ATC Code B01A: ABCB1, VKORC1, GGCX, CYP4F2, CALU, APOE
ATC Code B02B: SLCO1B1, SLCO2B1, SERPINC1, SLC22A1, SLCO1B3, MPL, F5
ATC Code B05C: GYPA, CXCR4, SLC2A4, RLN2, PIK3CG
ATC Code C01D: ATAD5, THPO, CYP3A4, SLC29A1, NFE2L2
ATC Code C02C: ADRA1D, SLC6A2, ADRA2C, ADRA1B, ADRA2B, ADRA1A, ADRA2A
ATC Code C05B: FABP4, FFAR1, F12, FFAR4, PLD2
ATC Code C05C: KDM4A, POLB, POLK, AHR, POLH
ATC Code C09A: ACE, CYP11B2, MTHFR, ADRB2, PRCP, MTR, AGT
ATC Code D01B: AR, NR1I2, KRT12, CYP3A4, HSD17B10
ATC Code D06B: PNP, SLC15A1, IL10, RECQL, DNTT, ABL1
ATC Code D07A: AR, IDH1, ANXA1, GMNN, HIF1A, NR3C1, NPSR1
ATC Code D07X: AR, ANXA1, PLA2G1B, HIF1A, NR3C1, NFE2L2
ATC Code D09A: GYPA, CXCR4, SLC2A4, RLN2, PIK3CG
